Organism: Homo sapiens
Source: DSigDB
Evidence: text mining of abstracts

Genes named with it (4):
- CYP2B6 (cytochrome P450 family 2 subfamily B member 6): PMID 21601008, 22131055, 22167217, 21940903, 20192249
- HMGCL (3-hydroxy-3-methylglutaryl-CoA lyase): PMID 23306951, 19960457, 20492265, 23675611, 23484039, 22397498
- CYP2C8 (cytochrome P450 family 2 subfamily C member 8): PMID 24532440, 23329727, 20713174, 23208499, 22628494, 22628494
- CYGB (cytoglobin): PMID 24532440, 21194225, 20598652, 20307560, 21601008, 21940903

Compound: PhIP
